NTRK3 (neurotrophic receptor tyrosine kinase 3)
Homo sapiens, KEA3, Cheng.PPI library

Content: binding partners compiled by Cheng and colleagues

Interacting proteins (18):
SHC1, NGFR, SQSTM1, MAPK3, HTR2A, RASGRF1, PLCG1, SHC2, IRAK3, DOK5, MAPK1, DYNLL1, KIDINS220, FRS2, PTPN1, IRAK1, NTF3, BEX3
